microRNA set: Abl1
Species: Mus musculus
Database: miEAA, miRTarBase mature

microRNAs (2):
- mmu-miR-324-3p
- mmu-miR-24-3p
